negative regulation of positive chemotaxis
Rattus norvegicus, Gene Ontology annotations

Any process that stops, prevents, or reduces the frequency, rate or extent of the directed movement of a motile cell or organism towards a higher concentration in a concentration gradient of a specific chemical.

Identifier: GO:0050928
Synonyms: down regulation of positive chemotaxis; down-regulation of positive chemotaxis; downregulation of positive chemotaxis
Parent terms: is a negative regulation of chemotaxis; is a regulation of positive chemotaxis
Regulates: negatively regulates positive chemotaxis
Aspect: biological process
Evidence codes: IDA direct assay; IEA electronic annotation; ISO sequence orthology

Genes annotated directly (2):
- Angpt2 (angiopoietin 2): involved in, IEA; ISO
- Ptgr1 (prostaglandin reductase 1): involved in, IDA PMID:9667737
